vldl
Homo sapiens, Harmonizome dataset GeneRIF Biological Term Annotations

Set type: biological term
Association: gene-biological term associations from literature-supported statements describing functions of genes
Measurement: association by literature curation

Genes (43):
- AADAC (arylacetamide deacetylase)
- ABCA1 (ATP binding cassette subfamily A member 1)
- APOA5 (apolipoprotein A5)
- APOB (apolipoprotein B)
- APOC3 (apolipoprotein C3)
- APOE (apolipoprotein E)
- CASP1 (caspase 1)
- CCL2 (C-C motif chemokine ligand 2)
- CD36 (CD36 molecule (CD36 blood group))
- CETP (cholesteryl ester transfer protein)
- CIDEB (cell death inducing DFFA like effector b)
- DGAT1 (diacylglycerol O-acyltransferase 1)
- FGF21 (fibroblast growth factor 21)
- FOXO1 (forkhead box O1)
- GCKR (glucokinase regulator)
- HIF1A (hypoxia inducible factor 1 subunit alpha)
- IHH (Indian hedgehog signaling molecule)
- IL1B (interleukin 1 beta)
- LDLR (low density lipoprotein receptor)
- LIPC (lipase C, hepatic type)
- LPL (lipoprotein lipase)
- LRP1 (LDL receptor related protein 1)
- MAOA (monoamine oxidase A)
- MAP2K1 (mitogen-activated protein kinase kinase 1)
- MAP2K2 (mitogen-activated protein kinase kinase 2)
- MAPK1 (mitogen-activated protein kinase 1)
- MTTP (microsomal triglyceride transfer protein)
- PCSK9 (proprotein convertase subtilisin/kexin type 9)
- PCYOX1 (prenylcysteine oxidase 1)
- PLA2G5 (phospholipase A2 group V)
- PNPLA3 (patatin like domain 3, 1-acylglycerol-3-phosphate O-acyltransferase)
- PON1 (paraoxonase 1)
- PPARA (peroxisome proliferator activated receptor alpha)
- PPARD (peroxisome proliferator activated receptor delta)
- PPARG (peroxisome proliferator activated receptor gamma)
- PPARGC1A (PPARG coactivator 1 alpha)
- RETN (resistin)
- SDC1 (syndecan 1)
- SELENOS (selenoprotein S)
- SOAT1 (sterol O-acyltransferase 1)
- SOAT2 (sterol O-acyltransferase 2)
- TFPI2 (tissue factor pathway inhibitor 2)
- VLDLR (very low density lipoprotein receptor)
